# proton-transporting ATP synthase activity, rotational mechanism

Organism: Escherichia coli K-12
Source: Gene Ontology annotations
Aspect: molecular function
Evidence codes: IBA biological aspect of ancestor; IDA direct assay; IEA electronic annotation; IMP mutant phenotype

Enables the synthesis of ATP from ADP and phosphate by the transfer of protons from one side of a membrane to the other by a rotational mechanism driven by a gradient according to the reaction: ADP + phosphate + 5 H+(out) => ATP + H2O + 4 H+(in).

Genes annotated directly (9):
- atpB (ATP synthase Fo complex subunit a): enables, IMP PMID:2536742; IMP PMID:2863271; IBA; IEA
- atpC (ATP synthase F1 complex subunit epsilon): contributes to, IDA PMID:2863270; IBA | enables, IDA PMID:6238948; IEA
- atpD (ATP synthase F1 complex subunit beta): contributes to, IDA PMID:2863270; IBA | enables, IEA
- atpG (ATP synthase F1 complex subunit gamma): contributes to, IDA PMID:2863270; IBA | enables, IDA PMID:146491; IEA
- atpA (ATP synthase F1 complex subunit alpha): contributes to, IBA | enables, IEA
- atpF (ATP synthase Fo complex subunit b): enables, IMP PMID:2863271; IEA
- fliI (flagellar export ATPase FliI): contributes to, IBA
- atpH (ATP synthase F1 complex subunit delta): contributes to, IDA PMID:2863270; IBA | enables, IMP PMID:6294057; IEA
- atpE (ATP synthase Fo complex subunit c): enables, IMP PMID:2863271; IEA

Complexes and other annotated entities (1):
- ATP synthase complex: enables, IMP PMID:2874137

Identifier: GO:0046933
Synonyms: hydrogen ion transporting ATP synthase activity, rotational mechanism
Parent terms: is a proton channel activity; is a ligase activity
